# mitochondrion (GO:0005739)

Organism: Mus musculus
Source: miEAA, GO Annotations indirect mature

microRNAs (594):
mmu-miR-23a-5p mmu-miR-194-5p mmu-miR-3105-3p mmu-miR-877-5p mmu-miR-743a-3p mmu-miR-1191a mmu-miR-697 mmu-miR-340-5p mmu-miR-16-5p mmu-miR-669j mmu-miR-881-3p mmu-miR-467a-5p mmu-miR-1966-5p mmu-miR-6997-3p mmu-miR-324-3p mmu-miR-466i-5p mmu-miR-205-5p mmu-miR-3088-3p mmu-miR-27a-5p mmu-miR-466i-3p mmu-miR-34c-5p mmu-miR-539-5p mmu-miR-338-5p mmu-miR-511-5p mmu-miR-101c
mmu-miR-466a-3p mmu-miR-669m-5p mmu-miR-3090-3p mmu-miR-214-3p mmu-miR-466g mmu-miR-18b-5p mmu-miR-466o-5p mmu-miR-3058-5p mmu-miR-421-3p mmu-miR-3084-3p mmu-miR-200b-3p mmu-miR-188-5p mmu-miR-3112-5p mmu-miR-1187 mmu-miR-804 mmu-miR-1943-5p mmu-miR-181d-5p mmu-miR-153-3p mmu-miR-709 mmu-miR-125b-5p mmu-miR-706 mmu-miR-466f-3p mmu-miR-452-3p mmu-miR-184-3p mmu-miR-5120
mmu-miR-467g mmu-miR-335-3p mmu-miR-152-3p mmu-miR-3072-3p mmu-miR-292a-3p mmu-miR-134-5p mmu-miR-381-3p mmu-miR-465c-3p mmu-miR-466f mmu-miR-488-3p mmu-miR-132-3p mmu-miR-139-5p mmu-miR-5110 mmu-miR-453 mmu-miR-92b-3p mmu-miR-875-5p mmu-miR-146b-5p mmu-miR-146a-3p mmu-miR-410-3p mmu-miR-351-5p mmu-miR-3106-5p mmu-miR-3085-3p mmu-miR-3093-5p mmu-miR-1a-3p mmu-miR-291b-5p
mmu-miR-546 mmu-miR-669m-3p mmu-miR-15a-5p mmu-miR-1938 mmu-miR-3971 mmu-miR-1950 mmu-miR-106a-5p mmu-miR-433-3p mmu-miR-379-5p mmu-miR-1954 mmu-miR-105 mmu-miR-490-3p mmu-miR-741-3p mmu-miR-367-3p mmu-miR-875-3p mmu-miR-879-5p mmu-miR-21a-5p mmu-miR-361-5p mmu-miR-210-3p mmu-miR-670-5p mmu-miR-1898 mmu-miR-3082-3p mmu-miR-495-3p mmu-miR-212-3p mmu-miR-694
mmu-miR-3067-5p mmu-miR-1933-3p mmu-miR-382-5p mmu-miR-363-3p mmu-miR-8103 mmu-miR-345-3p mmu-miR-5107-5p mmu-miR-384-5p mmu-miR-494-3p mmu-miR-26b-5p mmu-miR-200c-3p mmu-miR-3470b mmu-miR-1905 mmu-miR-125b-1-3p mmu-miR-669n mmu-miR-1933-5p mmu-miR-103-3p mmu-miR-544-3p mmu-miR-374c-5p mmu-miR-935 mmu-miR-466l-3p mmu-miR-883a-5p mmu-miR-1941-3p mmu-miR-28c mmu-miR-376c-3p
mmu-miR-3082-5p mmu-miR-124-3p mmu-miR-3100-3p mmu-miR-449a-5p mmu-miR-1306-5p mmu-miR-3473c mmu-miR-3059-5p mmu-miR-486a-5p mmu-miR-505-5p mmu-miR-509-5p mmu-miR-3071-5p mmu-miR-466b-5p mmu-miR-466p-5p mmu-miR-669l-5p mmu-miR-6715-3p mmu-miR-764-5p mmu-miR-466m-5p mmu-miR-200a-3p mmu-miR-329-3p mmu-miR-696 mmu-miR-7b-5p mmu-miR-432 mmu-miR-511-3p mmu-miR-140-5p mmu-miR-451a
mmu-miR-92a-2-5p mmu-miR-29a-5p mmu-miR-1907 mmu-miR-148a-3p mmu-miR-871-3p mmu-miR-207 mmu-miR-127-5p mmu-miR-767 mmu-miR-590-3p mmu-miR-10a-5p mmu-miR-1251-5p mmu-miR-411-3p mmu-miR-107-3p mmu-miR-883a-3p mmu-miR-1969 mmu-miR-195a-5p mmu-miR-346-5p mmu-miR-384-3p mmu-miR-3095-3p mmu-miR-3083-5p mmu-miR-1953 mmu-miR-653-5p mmu-miR-1941-5p mmu-miR-6908-3p mmu-miR-465b-5p
mmu-miR-3102-5p mmu-miR-3095-5p mmu-miR-3103-3p mmu-miR-669a-3-3p mmu-miR-34a-5p mmu-miR-489-3p mmu-miR-5113 mmu-miR-3061-3p mmu-miR-10a-3p mmu-miR-133a-5p mmu-miR-3064-5p mmu-miR-1962 mmu-miR-3105-5p mmu-miR-344f-3p mmu-miR-1188-5p mmu-miR-370-3p mmu-miR-499-5p mmu-miR-2183 mmu-miR-296-5p mmu-miR-496a-3p mmu-miR-1903 mmu-miR-714 mmu-miR-34a-3p mmu-miR-684 mmu-miR-669d-5p
mmu-miR-216b-5p mmu-miR-32-5p mmu-miR-1198-5p mmu-miR-3093-3p mmu-miR-339-5p mmu-miR-30a-5p mmu-miR-344-3p mmu-miR-19b-3p mmu-miR-1839-5p mmu-miR-322-5p mmu-miR-5125 mmu-miR-143-3p mmu-miR-345-5p mmu-miR-203-3p mmu-miR-31-5p mmu-miR-3110-5p mmu-miR-150-5p mmu-miR-710 mmu-miR-291a-3p mmu-miR-30b-3p mmu-miR-878-5p mmu-miR-669p-5p mmu-miR-34b-5p mmu-miR-350-3p mmu-miR-485-5p
mmu-miR-201-5p mmu-miR-377-3p mmu-miR-30b-5p mmu-miR-883b-3p mmu-miR-223-3p mmu-miR-93-5p mmu-miR-185-5p mmu-miR-3069-3p mmu-miR-338-3p mmu-miR-378a-3p mmu-miR-1942 mmu-miR-125b-2-3p mmu-miR-1930-5p mmu-miR-297c-5p mmu-miR-3077-3p mmu-miR-298-5p mmu-miR-1897-5p mmu-miR-762 mmu-let-7b-5p mmu-miR-669f-5p mmu-miR-3061-5p mmu-miR-449c-5p mmu-miR-3113-5p mmu-miR-3961 mmu-miR-292a-5p
mmu-miR-1964-5p mmu-miR-291a-5p mmu-miR-181a-5p mmu-miR-328-3p mmu-miR-465b-3p mmu-miR-692 mmu-miR-129-5p mmu-miR-421-5p mmu-miR-337-3p mmu-miR-1843a-5p mmu-miR-1895 mmu-miR-687 mmu-miR-3471 mmu-miR-3104-3p mmu-miR-1904 mmu-miR-465c-5p mmu-miR-5135 mmu-miR-673-5p mmu-miR-1912-3p mmu-miR-878-3p mmu-miR-449b mmu-miR-29a-3p mmu-miR-28b mmu-miR-669a-5p mmu-miR-3086-3p
mmu-miR-667-3p mmu-miR-450b-3p mmu-miR-497a-5p mmu-miR-5114 mmu-miR-302a-3p mmu-miR-505-3p mmu-miR-3076-3p mmu-miR-1194 mmu-miR-218-5p mmu-miR-532-5p mmu-miR-681 mmu-miR-188-3p mmu-miR-344b-3p mmu-miR-1955-3p mmu-miR-343 mmu-miR-17-5p mmu-miR-466b-3p mmu-miR-92a-3p mmu-miR-376b-3p mmu-miR-20b-5p mmu-miR-669h-3p mmu-miR-758-3p mmu-miR-509-3p mmu-miR-761 mmu-miR-182-5p
mmu-miR-3110-3p mmu-miR-3475-3p mmu-miR-5106 mmu-miR-770-5p mmu-miR-1951 mmu-miR-1901 mmu-miR-466e-5p mmu-miR-466m-3p mmu-miR-1946a mmu-miR-493-3p mmu-miR-466h-5p mmu-miR-27b-3p mmu-miR-380-5p mmu-miR-466c-3p mmu-miR-466q mmu-miR-759 mmu-miR-29c-3p mmu-miR-679-3p mmu-miR-101a-3p mmu-miR-465a-5p mmu-miR-301b-3p mmu-miR-25-3p mmu-miR-23a-3p mmu-miR-3473d mmu-miR-124-5p
mmu-miR-1247-5p mmu-miR-3473a mmu-miR-677-5p mmu-miR-344f-5p mmu-miR-5133 mmu-miR-193b-3p mmu-miR-3470a mmu-miR-30e-5p mmu-miR-18a-5p mmu-miR-3099-3p mmu-miR-544-5p mmu-miR-186-5p mmu-miR-1971 mmu-miR-193a-3p mmu-miR-342-3p mmu-miR-297b-3p mmu-miR-344d-3p mmu-miR-668-3p mmu-miR-691 mmu-miR-1934-5p mmu-miR-3097-3p mmu-miR-135a-5p mmu-miR-331-3p mmu-miR-151-5p mmu-miR-449a-3p
mmu-miR-302b-3p mmu-miR-344e-3p mmu-miR-1894-5p mmu-miR-3073a-3p mmu-miR-431-5p mmu-miR-674-5p mmu-miR-669a-3p mmu-miR-1896 mmu-miR-1967 mmu-miR-876-5p mmu-miR-1198-3p mmu-miR-713 mmu-miR-1897-3p mmu-miR-1197-3p mmu-miR-450b-5p mmu-miR-1199-5p mmu-miR-330-5p mmu-miR-122-5p mmu-miR-126a-5p mmu-miR-695 mmu-miR-1952 mmu-miR-3057-5p mmu-miR-466c-5p mmu-miR-181c-5p mmu-miR-24-3p
mmu-miR-5116 mmu-miR-7a-1-3p mmu-miR-3089-5p mmu-miR-5104 mmu-miR-425-5p mmu-miR-125a-5p mmu-miR-221-3p mmu-miR-466j mmu-miR-294-3p mmu-miR-592-5p mmu-miR-204-5p mmu-miR-452-5p mmu-miR-3102-3p mmu-miR-106b-5p mmu-miR-486b-5p mmu-miR-582-5p mmu-miR-423-3p mmu-miR-3098-5p mmu-miR-448-3p mmu-miR-542-3p mmu-miR-693-3p mmu-miR-466n-5p mmu-miR-1949 mmu-miR-3065-5p mmu-miR-1968-5p
mmu-miR-28a-5p mmu-miR-3074-2-3p mmu-miR-325-3p mmu-miR-3970 mmu-miR-129-2-3p mmu-miR-669i mmu-miR-101b-3p mmu-miR-202-3p mmu-miR-5112 mmu-miR-669o-3p mmu-miR-297a-5p mmu-miR-2136 mmu-miR-139-3p mmu-miR-295-3p mmu-miR-9-5p mmu-miR-190a-5p mmu-miR-500-3p mmu-miR-412-3p mmu-miR-125a-3p mmu-miR-1b-5p mmu-miR-363-5p mmu-miR-344c-3p mmu-miR-1960 mmu-miR-669e-5p mmu-miR-669c-5p
mmu-miR-291b-3p mmu-miR-764-3p mmu-miR-10b-5p mmu-miR-882 mmu-miR-7a-2-3p mmu-miR-21a-3p mmu-miR-466f-5p mmu-miR-717 mmu-miR-3060-3p mmu-miR-1981-5p mmu-miR-1946b mmu-miR-703 mmu-miR-3069-5p mmu-miR-145a-5p mmu-miR-199a-5p mmu-miR-3057-3p mmu-miR-654-3p mmu-miR-880-3p mmu-miR-211-5p mmu-miR-1958 mmu-miR-3964 mmu-miR-1192 mmu-miR-541-5p mmu-miR-539-3p mmu-miR-217-5p
mmu-miR-465a-3p mmu-miR-574-5p mmu-miR-1195 mmu-miR-669f-3p mmu-miR-463-3p mmu-miR-33-5p mmu-miR-484 mmu-miR-365-3p mmu-miR-3108-5p mmu-miR-144-3p mmu-miR-5101 mmu-miR-466n-3p mmu-miR-1955-5p mmu-miR-20a-5p mmu-miR-22-3p mmu-miR-3100-5p mmu-miR-199b-3p mmu-miR-129-1-3p mmu-miR-127-3p mmu-miR-323-5p mmu-miR-297b-5p mmu-miR-7a-5p mmu-miR-141-3p mmu-miR-5123 mmu-miR-471-3p
mmu-miR-760-5p mmu-miR-503-5p mmu-miR-693-5p mmu-miR-3086-5p mmu-miR-1892 mmu-miR-615-5p mmu-miR-133a-3p mmu-miR-532-3p mmu-miR-3078-5p mmu-miR-466k mmu-miR-669c-3p mmu-miR-664-3p mmu-miR-3097-5p mmu-miR-1264-3p mmu-miR-883b-5p mmu-miR-429-3p mmu-miR-434-3p mmu-miR-455-3p mmu-miR-222-3p mmu-miR-1929-5p mmu-miR-3572-3p mmu-miR-466l-5p mmu-miR-362-5p mmu-miR-339-3p mmu-miR-202-5p
mmu-miR-466e-3p mmu-miR-155-5p mmu-miR-1264-5p mmu-miR-3087-3p mmu-miR-296-3p mmu-miR-669k-3p mmu-miR-369-3p mmu-miR-1906 mmu-miR-1936 mmu-miR-5127 mmu-miR-3101-5p mmu-miR-802-5p mmu-miR-1843b-5p mmu-miR-540-3p mmu-miR-375-3p mmu-miR-19a-3p mmu-miR-320-3p mmu-miR-142a-5p mmu-miR-331-5p mmu-miR-1931 mmu-miR-5119 mmu-miR-683 mmu-miR-138-5p mmu-miR-342-5p mmu-miR-590-5p
mmu-miR-665-3p mmu-miR-582-3p mmu-miR-340-3p mmu-miR-23b-3p mmu-miR-29b-3p mmu-miR-1983 mmu-miR-652-3p mmu-miR-27a-3p mmu-miR-1927 mmu-miR-216a-5p mmu-miR-15b-5p mmu-miR-873a-5p mmu-miR-301a-3p mmu-miR-742-3p mmu-miR-5098 mmu-miR-1193-5p mmu-miR-374b-5p mmu-miR-210-5p mmu-miR-466a-5p mmu-miR-466d-3p mmu-miR-466d-5p mmu-miR-3969 mmu-miR-3098-3p mmu-miR-30d-5p mmu-miR-3066-5p
mmu-miR-26a-5p mmu-miR-669b-5p mmu-miR-30c-5p mmu-miR-128-3p mmu-miR-208b-3p mmu-miR-466o-3p mmu-miR-874-3p mmu-miR-7212-3p mmu-miR-3062-5p mmu-miR-466p-3p mmu-miR-470-5p mmu-miR-146a-5p mmu-miR-568 mmu-miR-149-5p mmu-miR-490-5p mmu-miR-467f mmu-miR-712-5p mmu-miR-335-5p mmu-miR-326-3p mmu-miR-6974-3p mmu-miR-3473b mmu-miR-206-3p mmu-miR-323-3p mmu-miR-34b-3p mmu-miR-29b-1-5p
mmu-miR-302d-3p mmu-miR-290a-5p mmu-miR-290a-3p mmu-miR-208a-3p mmu-miR-2861 mmu-miR-380-3p mmu-miR-501-3p mmu-miR-362-3p mmu-miR-208a-5p mmu-miR-224-5p mmu-miR-199a-3p mmu-miR-3063-3p mmu-miR-743b-3p mmu-miR-136-5p mmu-miR-181b-5p mmu-miR-3091-3p mmu-miR-411-5p mmu-miR-501-5p mmu-miR-148b-3p
